Organism: Homo sapiens
Source: Enrichr library lncHUB lncRNA Co-Expression
Set type: genes whose expression correlates most with the named gene across public RNA-seq samples
Resource: https://amp.pharm.mssm.edu/lnchub/

Genes (100):
- TAGAP (T cell activation RhoGTPase activating protein)
- TLR10 (toll like receptor 10)
- RASGRP2 (RAS guanyl releasing protein 2)
- WAS (WASP actin nucleation promoting factor)
- S1PR4 (sphingosine-1-phosphate receptor 4)
- FCRL3 (Fc receptor like 3)
- CD6 (CD6 molecule)
- CORO1A (coronin 1A)
- HCLS1 (hematopoietic cell-specific Lyn substrate 1)
- PTPN6 (protein tyrosine phosphatase non-receptor type 6)
- DOCK2 (dedicator of cytokinesis 2)
- JAK3 (Janus kinase 3)
- PVRIG (PVR related immunoglobulin domain containing)
- TMC8 (transmembrane channel like 8)
- SNX20 (sorting nexin 20)
- IL16 (interleukin 16)
- SEPTIN6 (septin 6)
- PAX5 (paired box 5)
- DEF6 (DEF6 guanine nucleotide exchange factor)
- LIMD2 (LIM domain containing 2)
- ITK (IL2 inducible T cell kinase)
- ARHGAP30 (Rho GTPase activating protein 30)
- CLEC2D (C-type lectin domain family 2 member D)
- ZC3H12D (zinc finger CCCH-type containing 12D)
- BTK (Bruton tyrosine kinase)
- CNR2 (cannabinoid receptor 2)
- ACAP1 (ArfGAP with coiled-coil, ankyrin repeat and PH domains 1)
- GPSM3 (G protein signaling modulator 3)
- TRAT1 (T cell receptor associated transmembrane adaptor 1)
- CD53 (CD53 molecule)
- PTPN7 (protein tyrosine phosphatase non-receptor type 7)
- VAV1 (vav guanine nucleotide exchange factor 1)
- BLK (BLK proto-oncogene, Src family tyrosine kinase)
- CD79A (CD79a molecule)
- TLR9 (toll like receptor 9)
- TMEM131L (transmembrane 131 like)
- AKNA (AT-hook transcription factor)
- LY9 (lymphocyte antigen 9)
- ARHGAP4 (Rho GTPase activating protein 4)
- SEPTIN1 (septin 1)
- ITGAL (integrin subunit alpha L)
- TBC1D10C (TBC1 domain family member 10C)
- LCK (LCK proto-oncogene, Src family tyrosine kinase)
- MS4A1 (membrane spanning 4-domains A1)
- NLRC3 (NLR family CARD domain containing 3)
- ARHGAP9 (Rho GTPase activating protein 9)
- CD22 (CD22 molecule)
- CD48 (CD48 molecule)
- GPR18 (G protein-coupled receptor 18)
- GRAP (GRB2 related adaptor protein)
- HLA-DOB (major histocompatibility complex, class II, DO beta)
- TRAF3IP3 (TRAF3 interacting protein 3)
- FCRL1 (Fc receptor like 1)
- RHOH (ras homolog family member H)
- FNBP1 (formin binding protein 1)
- SLAMF6 (SLAM family member 6)
- ARHGEF1 (Rho guanine nucleotide exchange factor 1)
- GMIP (GEM interacting protein)
- SASH3 (SAM and SH3 domain containing 3)
- MAP4K1 (mitogen-activated protein kinase kinase kinase kinase 1)
- PTPRC (protein tyrosine phosphatase receptor type C)
- CD37 (CD37 molecule)
- RAC2 (Rac family small GTPase 2)
- PARP15 (poly(ADP-ribose) polymerase family member 15)
- TTC24 (tetratricopeptide repeat domain 24)
- ICAM3 (intercellular adhesion molecule 3)
- KLHL6 (kelch like family member 6)
- SIT1 (signaling threshold regulating transmembrane adaptor 1)
- FERMT3 (FERM domain containing kindlin 3)
- LCP1 (lymphocyte cytosolic protein 1)
- INPP5D (inositol polyphosphate-5-phosphatase D)
- MFNG (MFNG O-fucosylpeptide 3-beta-N-acetylglucosaminyltransferase)
- WDFY4 (WDFY family member 4)
- GRAPL (GRB2 related adaptor protein like)
- SP140 (SP140 nuclear body protein)
- TNFRSF13C (TNF receptor superfamily member 13C)
- IKZF1 (IKAROS family zinc finger 1)
- FCMR (Fc mu receptor)
- GMFG (glia maturation factor gamma)
- CBFA2T3 (CBFA2/RUNX1 partner transcriptional co-repressor 3)
- CARMIL2 (capping protein regulator and myosin 1 linker 2)
- LTB (lymphotoxin beta)
- NFKBID (NFKB inhibitor delta)
- FCRL2 (Fc receptor like 2)
- LPXN (leupaxin)
- P2RX5 (purinergic receptor P2X 5)
- GCSAM (germinal center associated signaling and motility)
- ZAP70 (zeta chain of T cell receptor associated protein kinase 70)
- PTPRCAP (protein tyrosine phosphatase receptor type C associated protein)
- CD19 (CD19 molecule)
- ARHGAP25 (Rho GTPase activating protein 25)
- UBASH3A (ubiquitin associated and SH3 domain containing A)
- FMNL1 (formin like 1)
- FAM78A (family with sequence similarity 78 member A)
- NIBAN3 (niban apoptosis regulator 3)
- RASAL3 (RAS protein activator like 3)
- RCSD1 (RCSD domain containing 1)
- GP1BA (glycoprotein Ib platelet subunit alpha)
- NCKAP1L (NCK associated protein 1 like)
- ZNF101 (zinc finger protein 101)

Set: LINC01215
